Abnormal B Cell Calcium Ion Homeostasis MP:0014469
Mus musculus, Enrichr library MGI Mammalian Phenotype Level 4 2024

Set type: genes associated with a phenotype
Resource: http://www.informatics.jax.org/

Genes (10):
Plcg2 Ms4a1 Plcl2 Pik3cd Sppl2a Btk Cd72 Cd22 Mavs Abl1
